Organism: Homo sapiens
Source: GenCC gene-disease validity submissions

Genes (1):
- HNRNPK (heterogeneous nuclear ribonucleoprotein K): definitive (autosomal dominant, ClinGen) PMID:26173930 PMID:26638989

Disease: neurodevelopmental disorder-craniofacial dysmorphism-cardiac defect-hip dysplasia syndrome
Identifier: MONDO:0018681
